Transcription factor: PAPOLG (poly(A) polymerase gamma)
Species: Homo sapiens
Database: TransmiR v3, ChIP-seq

Level 1: binding at a predicted promoter (3):
hsa-mir-3648-2 hsa-mir-12136 hsa-mir-10396a

Level 2: binding at a promoter supported by high-throughput data (1):
hsa-mir-4485
